# terminal bouton

Organism: Xenopus tropicalis
Source: Gene Ontology annotations
Aspect: cellular component
Evidence codes: IBA biological aspect of ancestor

Terminal inflated portion of the axon, containing the specialized apparatus necessary to release neurotransmitters. The axon terminus is considered to be the whole region of thickening and the terminal bouton is a specialized region of it.

Genes annotated directly: is active in, IBA (26):
- slc18a1.5 (solute carrier family 18 member A1 gene 5)
- LOC101732756
- napa (NSF attachment protein alpha)
- nmu (neuromedin U)
- XB5845204 (provisional ortholog of complexin 4)
- slc18a2 (solute carrier family 18 member A2)
- slc18a1.3 (solute carrier family 18 member A1 gene 3)
- cplx1 (complexin 1)
- cplx4 (complexin 4)
- cplx2 (complexin 2)
- napb (NSF attachment protein beta)
- unc13a (unc-13 homolog A)
- slc18a3 (solute carrier family 18 (vesicular acetylcholine transporter), member 3)
- unc13c (unc-13 homolog C)
- calb2 (calbindin 2)
- ophn1 (oligophrenin 1)
- lman1l (lectin, mannose-binding, 1 like)
- slc18a1.8 (solute carrier family 18 member A1 gene 8)
- ap3d1 (adaptor related protein complex 3 subunit delta 1)
- scgn (secretagogin, EF-hand calcium binding protein)
- prss12 (serine protease 12)
- slc18a1.7 (solute carrier family 18 member A1 gene 7)
- unc13b (unc-13 homolog B)
- calb1 (calbindin 1)
- slc18a1 (solute carrier family 18 member A1)
- slc18a1.4 (solute carrier family 18 member A1 gene 4)

Identifier: GO:0043195
Synonyms: bouton; presynaptic bouton; synaptic bouton; terminal button
Parent terms: is a presynapse; part of axon terminus
